Disease: spermatogenic failure 48
Species: Homo sapiens
Database: Rat Genome Database disease ontology annotations
Description: A spermatogenic failure that is characterized by impaired spermatogenesis, primarily occurring at meiosis that has material basis in homozygous or compound heterozygous mutation in M1AP on chromosome 2p13.1.
Identifier: DOID:0112176
Synonyms: M1AP-related condition; SPGF48
Parent terms: is a autosomal recessive disease; is a spermatogenic failure; is a azoospermia
Evidence codes: IAGP association of genotype and phenotype

Genes annotated directly (1):
- M1AP (meiosis 1 associated protein): IAGP from ClinVar; IAGP from OMIM; IAGP from ClinVar PMID:25741868; 1 more
